Organism: Mus musculus
Source: Enrichr library Allen Brain Atlas
Set type: genes expressed above or below the brain average in a brain structure
Resource: http://www.brain-map.org/

Up-regulated or higher (301):
Fanci, Tceanc, Col4a5, CXORF65, Prpf40b, Helt, Dmrtb1, Slc7a1, Adam2, Adam20, Pcdha6, Itfg2, Hsd11b1, LOC101928761, Pi15, C11ORF65, Mst1r, Zfp628, Dscc1, Osbpl1a, Tshz2, Hnf1a, Meox2, Nudt16l1, Myo1e,
Ahctf1, Nlrp2, Gpr33, Cdh1, Znrf4, Pcsk1, Pm20d2, Bcl11a, Lefty2, Rbpms, Fmn1, Trpm6, Zfp551, Cds1, Klhl31, Atad2, Alox12b, Ttk, Kat14, Pkd2l2, Aqp2, Nsl1, Lims2, Adra1d, Ebi3,
Rnf186, Zic5, Mybl1, Abcb4, Ppp1r27, Gp1bb, Slc6a19, Antxr1, Arap1, Wdhd1, Wnt10a, Anxa1, Gtpbp6, Zfp365, Prap1, Snai3, Cort, Ccdc18, Zpbp, Nmu, Bsdc1, Ascl2, Asb1, Tmem44, Pygm,
Rhoc, Clcn2, Cd48, Slc41a2, Ccr2, Zfp647, Sim1, Gdpd4, Tnfrsf11a, Gzma, Pknox2, C17ORF75, Gipc2, Pim3, Il20ra, Pigl, Pcdh7, Cib3, Tmem200a, Mtus2, Shbg, Or6n1, Kansl1l, Nfix, Cox18,
Cenpk, Rnf144a, Rtn4ip1, Cxcl2, Ptprh, Cnga1, Zc4h2, Pigc, Btn2a2, Gucy2f, Tinag, Ppp1r3f, C1ORF52, Rab33a, Scai, Atoh8, Ralgps1, Mafk, Smarca4, Sulf2, Slc11a1, Hs6st3, Fermt2, Zfp64, Ppwd1,
Oasl2, CYP2C8, C2ORF44, Trim31, Epor, Cyb5r4, C20ORF173, Cd36, Tes, Ptpn14, Zfp593, Erg, Cars1, Spag6, Aifm3, Chrd, Zyg11a, Sox13, Cd3g, Mllt3, Mical2, Ddb2, Ndst3, Kirrel1, Tktl2,
Gpx1, Plpp7, Dhx35, Or10c1, Fancc, Wbp2nl, Ino80d, Sox14, Zfpm2, Taf12, Csrnp3, GZMH, Septin1, Zfp518a, Kremen2, Npnt, Pask, Nudt17, Gpat3, Tekt5, Tbc1d2b, Mmgt1, Rhcg, Igbp1, LOC100129924,
Slc34a2, Hrh2, Hepacam2, C11ORF68, Otc, Foxf2, Ccbe1, Rdm1, Lamc2, Col6a6, Zfp467, Ciao2a, Gdpd3, Zbtb16, Slc13a3, Abcd2, Pcdha1, Satb1, Naf1, Ints12, Ambn, C4ORF17, Lrrc38, Zfp341, Nat2,
Wipf2, Ppy, Ikzf2, Prpf4, Rab39b, Arrdc5, Nat8, Clec5a, LOC102723903, Dusp3, ZNF175, Mrps17, Topors, Dkkl1, FAM205A, Mex3c, Alkbh7, C17ORF53, Fam111a, Tmem39a, Alas2, Gpr161, Fyb2, Myo1h, Slu7,
Dkk3, Crls1, Myl2, Atp9b, Plekhh2, Gnl2, Ldb2, Rfx6, Oplah, Neurl2, Snx25, Hip1r, Fam3b, C14ORF93, Tbc1d30, Dsg3, Serpini2, Angpt4, Opn1mw, Alx3, Pcdhga6, Pcdh9, Cacnb4, Tox, Wdr25,
Nr4a1, OR7C1, Trp53i13, Ctla4, Tctn2, Il6, Jag1, Slc28a1, Hscb, Myorg, Spn, Or4n5, Pak4, Or2ag1, Minpp1, Phf7, Thada, Shisa5, Prss50, Pdlim1, Mia2, Agrp, Ctrc, ZNF91, Ppil1,
OR2T8, Ttll10, Aurkb, C16ORF72, Kcnq5, Ankrd29, Dnaaf19, Mall, Ctdp1, Cldn16, Ccdc92, Gramd2a, Dcstamp, KIAA1462, Ccdc158, Tmem236, Prss37, Casq1, C10ORF82, Or1d2, Rgs13, Scnn1a, Dclre1c, Fshr, Cdc37l1,
Ppid

Down-regulated or lower (300):
Abcg2, Abhd5, Abraxas2, Acads, Acsf3, Acyp2, Adam11, Adamts16, Adgrg2, Agfg2, Akap8, Aktip, Aldh16a1, Alg2, Alms1, Ampd2, Amy2b, Ap1m1, Ap3s1, Hap1, Apoc2, Arhgap22, Arhgap24, Arhgap36, Arid1a,
Arl10, Arpc2, Bahcc1, Baiap3, Bambi, Bbox1, Bcl2l12, Bcl7c, Bid, Bphl, C11ORF53, C14ORF37, C16ORF92, C17ORF70, C18ORF21, C19ORF47, C1ql4, C3ORF38, Cachd1, Cacng5, Calb2, Camk2d, Card11, Card9, Cbx5,
Ccdc146, Ccdc85a, Ccna2, Cd4, Cd5, Cd8b1, Cdk5, Cdo1, Cep170, Cep350, Cep68, Clcn5, Cmtm3, Cnnm3, Cox6b2, Cpa6, Crb2, Crem, Crot, Csk, Ctnnbip1, Cyp51, Dbi, Dhcr7, Dhrs7,
Dhx34, Dicer1, Dlk1, Dnajb4, Dnlz, Dpf3, Dqx1, Dut, Eaf2, Ece2, Ecel1, Ehd4, Eif6, Entpd6, Epha8, Epn3, Eps15l1, Erh, FAM127C, Fam162a, Fam178b, Fam199x, Fbxl4, Fbxo10, Fem1c,
Fetub, Fgl2, Fhl1, Gabrg1, Gabrq, Gdpd2, Glra3, Gmip, Gng11, Gpc3, Gpld1, Gpr153, Gpr171, Gpx5, Grb10, Greb1, Gtf2h2, Gtf2ird1, Ngb, Guca1b, Haus8, HIST1H2BI, Hormad1, Hpcal1, Hsd17b13,
Hsd3b1, Hspa13, Htr1b, Id4, Il17rb, Ing4, Islr2, Itih5, Jkamp, Kcnj14, Kcnk13, Kcnrg, KIAA0895, Kif26b, Kifc1, Klhl1, Klhl5, L2hgdh, Ldhd, Lgals8, LGALS9B, Lhfpl1, Lig1, Lime1, Limk2,
Lpin1, Lrch1, Lrrn4cl, Magel2, Map2k3, Mcee, Megf11, Metap1d, Mgarp, Minar1, Mmp15, Mrps12, Mrps5, MS4A6A, Msn, N4bp2, Nat1, Ncam1, Necab2, Negr1, Nfkbie, Nherf2, Nmur1, Myc, Nsfl1c,
Nsun5, Nudt11, Nudt21, Nup37, Nxph4, Oaz2, Ormdl1, Osgin1, P4ha2, Pak2, Pbx3, Pcdh17, Pcdha7, Pcsk1n, Pctp, Pdgfa, Pds5b, Peg10, Pglyrp2, Phkb, Phospho2, Plaat3, Plxnb2, Pnpla6, Poc5,
Prmt2, Ptgr2, Qpct, Rad9b, Radil, Rassf7, Rbm19, Rbms3, Rc3h1, Rcbtb2, Rec8, Ret, Rftn1, Rgs10, Rnpc3, Rpl18a, Rpl35a, Rps12, Rps13, Rps19, Rps6kl1, Rrp36, Rsrc1, Rxfp3, S100b,
Samd14, Samd4, Samhd1, Scg2, Septin14, Sf3a1, Sfrp2, Spp1, Sh3bp5l, Slc11a2, Slc12a7, Slc29a1, Slc41a3, Slc45a3, Slc4a4, Slc6a11, Slc7a6os, Sos2, Spag1, Sparc, Spata16, Spata18, Srbd1, Stn1, Syt4,
Tbc1d4, Tbrg4, Tead2, Tek, Tekt1, Tex10, Tfb1m, Th, Thoc3, Tmem101, Tmem120b, Tmem163, Tmem176a, Tmem218, Tmem9, Tmem91, Tmie, Tmt1b, Tnfrsf12a, Tnk1, Lcp1, Tpp1, Tppp3, Trabd, Trh,
Trim24, Triobp, Trpc7, Ttc29, Tulp4, Tyms, UGT1A3, Utp6, Vars2, Vat1, Vkorc1l1, Vwa3a, Wdr18, Wdr6, Wnt4, Zcchc12, Zdhhc20, Zfand5, Zfp202, Zfp598, Zfp654, Zfp750, Zmat5, Zmpste24, ZNF773

Set: Retrosplenial area, ventral part, layer 5
